Organism: Homo sapiens
Source: Enrichr library Rummagene transcription factors
Set type: gene sets mined from supplementary tables of open-access papers
Resource: https://rummagene.com/

Genes (1325):
RAPGEF5, SYT17, FOXO1, PDZRN4, BICC1, ABLIM1, S100B, SSBP2, CREB3L1, ABTB3, TIMP3, SORBS2, PLAAT1, DLX1, SGMS1, CMYA5, RTN1, CNP, RBFOX1, ST6GAL2, PHLPP1, RELN, EPHA4, MME, NEGR1,
RNF150, RCSD1, INTU, POU6F2, GSN, GULP1, SPSB1, NELL2, VMP1, NEU4, MARCKS, PRKCG, CEMIP2, NXPH2, PLD5, NECTIN1, FAM13A, KCNIP1, CACNG4, APOD, ZBTB20, ZBTB16, ITGAV, RIMBP2, SIRT2,
HIP1R, ELFN1, PSEN1, PCSK5, EPB41L4A, OMG, IL1RAP, PHYHIPL, HSPH1, SOX4, LRRC4C, CADM1, PID1, LHFPL3, MYO5B, NECTIN3, USP25, UBC, FBXL14, DKK2, SNCB, IFI44, ATP6V1A, GPR137C, COPA,
TARBP1, HPCAL4, PABPC1, ABHD3, FSTL5, EPN2, CCK, LIMK2, ZFHX3, SUMF1, CD14, EPC2, APLP2, SLC1A1, TASP1, ZNF385B, KAT2B, IQCJ-SCHIP1, DPY19L3, COL4A4, CYTH3, DHFR2, PCDH11Y, PEG10, PPM1E,
YWHAB, GDA, PDE4B, AKAP12, CALM3, TTC28, ARHGEF4, IGSF21, ADAMTS6, MAP3K1, NAALADL2, HNRNPDL, RYK, DLC1, KLHL4, FKBP4, TLE4, PPM1B, ANKUB1, SEM1, ARHGAP31, OPCML, PPP4R4, CHORDC1, USP33,
MAP4K5, GALNT11, NCAM2, CTTNBP2, DAAM1, STXBP6, MSR1, HSPA4L, STXBP5, CACNA1B, NKAIN4, OSBPL3, SYN1, PTPRK, LGI1, KCNQ1, NETO2, GLDN, UNC13C, DNAJA4, JPH4, TMX4, ZHX2, OGA, PSAT1,
ZFHX4, AEBP2, GRM1, MYH14, MT-ATP6, TRPS1, LPP, GRIK1, CAMK2N1, FGFR1, ATP10B, ZMIZ1, STX12, SCAF8, LARP1, RNF130, ARHGAP22, MCC, KLF5, SLC44A1, WIPF1, SOX10, PLS3, CPNE8, MKLN1,
RGL1, STMN2, RIPOR2, AMOTL1, CRTAC1, PXK, PPP1R2P1, RXRA, HIF3A, NAP1L3, KHDRBS3, AFAP1L2, LRFN5, CDH7, TNFRSF1B, SNX1, ADAM12, SYNPR, PIP5K1B, EVI5L, CPSF6, SLC39A11, SOX13, LGMN, VRK2,
ERBIN, SULT4A1, CDH2, SLC25A27, ZNF451, CDH20, ZFYVE9, DNER, GALR1, ATG4C, IGF1R, H2AC8, PLEKHA2, LDLRAD4, ADAMTS17, CHST3, USP43, ZNF652, CECR2, MAML2, MAP2K4, PLPP3, GPSM2, SLC16A3, PLP1,
SOX2, TANC1, PCDH17, ESYT2, CD2AP, AJAP1, PCMTD2, SLIT2, FRAS1, PDK4, GPR37L1, CKB, ANKRD10, TF, STK33, ATP2C2, LRRK2, MAPRE2, APBA2, MPPED1, TMSB4X, NKD1, APPL2, XKR4, GPC5,
PDXDC2P, ADGRG1, BEX2, MDN1, RNF213, PTPRO, UPF3A, PHC2, PGK1, FA2H, SP100, RBMS3, PPM1L, SMAD3, LY86, TANC2, ARAP2, STK32B, AFF2, PTPRZ1, DCC, LY6H, SASH1, GABRA2, CNTNAP2,
CADPS, HAMP, RCBTB1, UBE2H, HTRA1, MEF2C, ATP2B4, PRKG1, FAT4, NCAM1, TOMM20, CD82, HSP90AB3P, CPVL, PTCH1, PENK, KIAA1549L, SIDT1, MAP2, AGAP1, OSBPL1A, LHX6, CDH9, MED12L, KCTD16,
TMTC1, GRIA4, PDE4DIP, KCNQ5, AGBL4, KLC1, TEK, GAB1, EBF4, CNKSR3, FAM135B, TMEM132C, WDR82, SUCLG2, PPP1R13B, PEBP1, CNTNAP3, VIPR2, MKRN3, TXNIP, MT-ND3, CTXND1, SCAI, WDR17, SGCZ,
RDX, PLEKHH2, TAFA5, SORCS3, BCAS1, ARHGAP32, ZNF423, ZFAND5, GNG7, SAT1, PARD3, KCNK10, GRK3, PPP1R2B, WWC2, CACNA1E, BMP7, PPP1R21, ZCCHC24, SCD, ZC4H2, RYR3, GALNT18, ADCYAP1R1, TSHZ3,
PDGFRA, ATP1B2, GRIK4, RGCC, TTBK2, B4GALT5, SYT16, ERI3, EGFR, TMEFF2, TUSC3, ADCY2, ARHGAP6, PPP1R15A, KCNC1, CACNG3, TAC3, GATAD2B, ETV1, WLS, RASGRF2, CLIP2, KLHL6, TMEM178B, OLIG1,
GSG1L, CERS6, TAC1, AMPH, PREX1, SYT1, ARID2, BAG4, IGF2BP2, ABCA5, CADM4, BAZ2B, TJP1, PARP14, DLGAP1, ZMYND8, RASGEF1B, LDLRAD3, TMEM47, BEST3, NOVA1, SNURF, CRADD, C1QA, HEPACAM,
TSHZ1, DNMT3A, GABRG1, ENOX1, SELENOP, COL19A1, KHDRBS2, AGMO, CACNA1C, PHACTR1, FRRS1L, APCDD1, H3-5, ITSN1, MYO5A, NLGN4Y, CREBBP, PNMA2, STAT4, SESN3, FLT3, DHFR, LRRFIP2, HS6ST2, RUBCNL,
PMP2, TOX, ARHGAP21, RPS6KA2, LINGO1, DISC1, SH3D19, R3HDM2, RUNDC3B, CSMD3, FARS2, GMCL1, G3BP2, CACNA1A, NCKAP5, PSD2, IGSF3, KANSL1L, B3GAT1, SLC27A6, SHC3, CPQ, PCLO, SPATA6L, MT-CO1,
ATP13A4, BLM, ENTREP2, RAB3B, CXCL14, SRRM3, PREPL, RTKN, OLR1, PTPN2, PDLIM5, DSEL, HERC2, ZDHHC14, FMN2, CPM, CREM, ZNF827, PON2, CLU, VIP, MMP16, KIF16B, MEGF10, PTPN13,
KCNMA1, SSX2IP, MDGA2, PLXNC1, TMCC3, FARP2, THRB, SHISA6, FIGN, DKK3, CCND2, GRAMD1C, ATG5, SHROOM3, MT3, KCNT1, EMID1, YWHAG, PHACTR3, CSPG4, FBXO31, KCNJ10, CNKSR2, KIAA0825, NKAIN2,
GABBR2, FRMD3, PALM2AKAP2, SEMA4D, CALB1, CDKL5, NBEA, HAPLN2, ASIC1, FBXL7, SERINC1, ZNF462, CCNH, PAM, PTGES3, NRCAM, SCN9A, QKI, OLIG2, CACNB4, SPOCK1, HS3ST4, NTN1, KCNIP3, KCNIP4,
PDGFC, NEDD4L, PDHX, C8orf44-SGK3, RIT2, CNR1, NHSL1, EPHA7, TRIM62, MCUB, GMCL2, LRRC8B, SPECC1, SORCS1, ATM, UTY, SEMA5A, TENM3, CFL1, OLFM3, USP54, IL17RA, DACH2, CAMLG, PPFIA2,
CYGB, CTNNAL1, AHI1, SLC44A5, ZFP36L2, TCF4, UCHL1, PURA, KIF19, LIMD1, ZBTB7C, RSPO3, SRSF6, SRRM4, TPST2, PAK5, WWP2, NAMPT, RAB10, JUN, LUZP2, ST18, CHRM2, CALB2, PELI2,
GNG12, SPATS2L, GUCY1B1, CHST9, ANGPTL2, TRPC5, TMTC2, TYRO3, CUL3, RFTN2, LAMA4, HSP90AA4P, MERTK, MYO1F, NACC2, PKM, FRMPD4, GFRA1, FBXO34, TMEM132D, PCDH11X, ZNF365, NEDD4, SOCS6, CAPS2,
RERG, MSMO1, LMBR1, MAST4, BICRAL, PARP8, SMARCA2, MT-ND1, MOBP, ADAM9, FANCL, PIP4K2A, MYO16, COL27A1, AKAP10, SLC26A4, SERPINH1, NUDT3, CNTNAP3B, RNF144B, B4GALT1, NAV1, H2AC4, NEK7, GRIK2,
MICU3, ROBO1, TERF2IP, EDIL3, DPP6, VSTM2A, SDC3, MT-CO2, SYT4, WSCD1, ATP8A2, ACER3, CHRM3, SMURF1, ADGRL2, FBN2, ACACB, AFF3, KANSL1, CYP7B1, PDSS2, MYT1, CHKA, PEAK1, DOCK1,
UBB, SLC4A10, COMMD10, DIP2C, DMXL2, KCNB2, FCGR3A, MT-ND5, SLC11A1, REPS2, KIAA1755, ZNRF2, KDM4B, TMEM232, UNC5D, SPATA6, CSMD1, MYO10, ACSS1, MLF2, NLGN1, CTNNA3, WASF2, INO80D, CCSER1,
NRIP3, PLPP4, CTNNB1, PIK3R1, SPC25, OSBPL8, TRIB2, ANK1, ASIC4, L2HGDH, KCNC2, ANO6, NTRK3, CMSS1, HCN1, KCNT2, ABHD6, RBMS1, GRIN3A, WDFY2, RFX7, BCAN, MGLL, NTM, SH3PXD2A,
COBL, ELL2, THSD7A, SPRY4, ASAH1, CCND3, HUNK, MT-CYB, PALD1, HOOK1, GALNT17, RHOBTB3, CSMD2, IL4R, PAWR, BCAR1, PCSK2, CENPP, KIAA1958, ALK, KCNQ3, ARHGAP10, GRIA2, LRP1, EFR3A,
NETO1, CACNB2, DAPK1, ASCL1, GLS, SYN2, DSCAML1, CNTN4, SYN3, INPP5F, MAP3K8, ADARB2, CNTN3, GPM6B, TNS2, FBXL17, MYT1L, GREM2, RYR2, TUBA1B, SNX22, BCL6, SPOCK3, MAP7, ARHGEF6,
CCDC50, CTBP2, DLGAP2, EFNA5, AKAP11, TUBB2A, TNS3, CDC14C, COL11A1, SEMA5B, DOCK9, VCAN, YWHAZ, GPC6, PTCHD4, KIRREL3, MYRF, HIP1, ZNF521, NR6A1, FAM217B, TMEM165, RAB3IP, SALL3, LRRK1,
CD83, SIAH3, FNDC3A, SYT14, GRAMD1B, COL25A1, FHIT, NFIB, NME9, TXNDC16, USP11, GAD2, PLEKHA1, ATP1A2, DCX, SOX8, CDK6, PDXDC1, RANBP17, MTSS1, HDAC4, ADGRB1, MAGI1, NAPEPLD, ADGRV1,
BCR, EIF3L, ACAP3, TRHDE, EIF1AX, MT-ND4, PGM5, INSYN2B, CALCRL, HS2ST1, HMGCLL1, ENO2, GAD1, NLGN4X, MTMR3, ERICH3, PARVB, EEPD1, SERPINI1, PACRG, GRIP1, ARX, PLCB4, PTPN4, ARPP21,
FAM184B, ACTR3, PODXL2, MTUS2, MT-ND2, MEGF11, KHDRBS1, KCNJ6, CALM1, JUND, TRANK1, CHST8, NDFIP1, C1QL1, HECW1, RUNX1T1, RAB6B, ALCAM, MORF4L2, BTBD7, PTGFRN, SYBU, SLC35F1, PDE9A, ST6GAL1,
FZD3, TRPC4, CDH12, MTCH1, GLRB, KCTD12, BCL11A, HS6ST3, FCGR3B, CA10, INA, BASP1, WHRN, PHACTR2, SLC7A14, EPHB6, DCLK1, COL20A1, MTSS2, ASAP1, SAMD5, CNTN5, DOCK10, PFKFB3, SCN3B,
NSD1, SEMA3E, DNAJB1, PDE7B, LUC7L, TRPC6, EYA4, LINGO2, MTCL2, NHS, KCND2, CERCAM, EEF2K, SEC14L1, INPP4A, PLEKHA5, AUTS2, KCNH7, MSI2, IDS, PDE1A, TNR, ANK3, RHBDL3, COL16A1,
MTCL1, ATP1B1, ENSA, PLD1, PCSK1N, RAD51B, ZFP36, ANKRD13C, COL9A2, SAMHD1, PCDH15, DTNA, SLC25A12, RNF220, CASK, MKNK1, TSPYL6, MPPED2, ELAVL2, TNK2, HSP90AA1, FXR1, SARAF, EPB41L3, TRAK1,
SGK1, CACNG5, CDC14B, DPYSL3, SHISA9, CHST15, IGSF9B, COL9A1, KLF15, CHD7, WFDC1, ZFPM2, TSPYL1, UST, GALNT13, KANK1, SPSB4, CACNA2D3, TYMP, GNA12, MMD2, SPACDR, TTYH1, TMEM156, CST3,
ELAVL3, VSTM2L, TNKS, BRINP3, GAS6, MACROD2, ENC1, SGCD, SAMD4A, GARNL3, ERC1, STX8, GRIN2A, TFDP2, GALNT10, PRKCA, TENM2, NRXN3, ST3GAL6, RIN2, HSPD1, FMNL3, CCDC200, ASXL3, PLSCR1,
PLAGL1, DPYD, SUSD5, NOP58, TRA2A, TNS1, ATP6V0A1, PPP1R12A, PABPC3, CRISPLD2, GABRG2, LRRN1, OPHN1, DSCAM, CARMIL1, ARHGAP42, PDZRN3, TENM1, CDKL1, NTRK2, PTPRR, IKZF2, RNF11, POU3F2, HCK,
H3-3A, EXT1, PHF21B, TMEM181, AMZ1, LHFPL6, PRUNE2, MDH1, RAPH1, ARL4C, GRIA1, EIF4A2, MATN2, FRMD4B, KCNH8, CREB5, SH3GL3, MPDZ, EIF1AY, ADCY8, RASGEF1C, CERS4, SCFD2, ABL1, TFRC,
FERMT1, FRMD5, PTPRN2, BAG3, MGAT4C, USP24, CHD5, LRRTM4, MGAT5B, SNAP25, CDK19, ZSWIM6, ROBO2, DDR1, PLSCR4, KMT2A, PIGC, CALY, ITGB8, SST, RAB31, MAP4K4, CHD9, AASS, TCF12,
AAK1, PTPRM, NDRG2, HSPB1, DGKG, PCDH9, GABRA1, CCDC85A, MAPKAP1, BEX1, LARGE1, HSPA1A, APBB2, PRRX1, SGSM1, BAALC, PLLP, PLCB2, PHLDA1, NFIA, JAM2, KIAA0319, DDAH1, CREG2, CHST11,
NEK10, GABRB2, P2RX7, PCDH8, SLC1A2, USP9Y, SLC8A1, SPRED2, VSNL1, MBP, FYN, ELMO1, SOX5, CMAS, DOCK5, DNAJB6, NCOR2, EXOC2, BID, CELF5, ABHD2, PDE4D, YTHDC2, CNTNAP3C, NTNG1,
SEZ6L, LAMP2, EPHA6, VSTM2B, NRG3, CAP2, SERINC5, SLC9A9, SLAIN1, PLAT, FAXDC2, PREX2, MXD1, EFR3B, GLRA2, ITPK1, SVEP1, GALNTL6, SULF2, HRH3, ADIPOR2, PPP1R2, HECW2, POLR2F, GAP43,
PSD3, TIAM1, COL4A3, GNA13, EPSTI1, GOLIM4, FRMD4A, FOXP1, SLC6A15, MAN1A1, SPTLC2, BCKDHB, PTN, SERPINE2, MYRIP, NKAIN3, GPRIN3, AZGP1, SYNE2, PLCE1, FOXN2, EPC1, ZMAT4, NLGN3, PDK3,
PHLDB1, CYRIA, STMN1, ATP13A3, UBXN2B, FBXO7, TSPYL4, XPO1, BPTF, PAPOLG, MT-CO3, RSPO2, SHROOM4, PGM2L1, RNF144A, ABCC8, HSPA12A, ARID1A, TPCN2, RBM33, GNAS, CBFB, SLIT1, EML6, NCOA2,
ABCB1, PRNP, NMNAT2, KIF13A, HIPK2, GPR17, TMEM178A, NSF, DPF3, GABRA4, CDH19, NFIX, HYCC2, ANO5, CHL1, LIFR, SGK3, MAFB, WIPF3, DLG2, ARHGAP44, TULP4, POLA1, EMC10, ADAMTS19,
LRP4, FOXN3, ZNF536, ANKS1B, ARG2, PLCH1, LIMCH1, GRAMD2B, UBASH3B, TBC1D4, ZFHX2, YWHAH, ZHX3, DAB1, EIF1, SPP1, PRKG2, SMOC1, LHFPL2, SCRG1, ITFG1, PTPRN, CHDH, SHTN1, DYNC1I1,
ST6GALNAC5, NDST3, RAB3C, GPRC5B, DBI, PACSIN2, PAK3, GLUL, MRPL41, ERBB3, PPFIBP2, CSGALNACT1, ICA1, ERO1B, ETV5, SNRPN, LMF1, B2M, KCNJ3, GALNT14, SPARCL1, DGKE, DMD, CD81, TAFA1,
ADAMTSL3, PTPN1, SCMH1, UGCG, TMEM144, PPP1R9A, TCF7L2, RIMS2, PLCB1, SETBP1, GRIN2B, METRN, RPS6KA5, ODF2L, DTNB, ARHGAP26, RAMP1, ELOVL5, PLCL1, RHOU, OXR1, PDE10A, MAPRE3, SORT1, MAF,
CRY1, OSBPL6, DNM1, CDC27, CAND1, SNX10, TAGLN3, SMYD3, MAMLD1, TRAF4, RGS6, SFPQ, SLC24A4, IFI44L, KIF26B, REL, FKBP5, ZEB1, SLC25A13, SNAP23, SIPA1L1, BEX3, NAP1L1, HIVEP3, SV2A,
ELFN2, BBS2, WDFY4, PDZD2, ARID5B, HSP90AB1, CDH8, TBL1XR1, XYLT1, OTOF, USP3, PLCG2, STK32A, SMAD2, GRIN1, CEP112, ZNF483, CELF4, TSPYL2, UGT8, BCHE, TGFBR2, KIAA1217, P2RY12, CLVS2

Gene list: PMC9170821-JCMM-26-3183-s001.xlsx-Neu DAPI ERG VaD Vs NC-Gene ERG
Study: PMC9170821
